T-cell surface glycoprotein CD3 gamma (CD3G)
Therapeutic Target Database, clinical trial target

Gene: CD3G
Synonyms: T3G; T-cell surface glycoprotein CD3 gamma chain; T-cell receptor T3 gamma chain; CD3g
Function: When antigen presenting cells (APCs) activate T-cell receptor (TCR), TCR-mediated signals are transmitted across the cell membrane by the CD3 chains CD3D, CD3E, CD3G and CD3Z. All CD3 chains contain immunoreceptor tyrosine-based activation motifs (ITAMs) in their cytoplasmic domain. Upon TCR engagement, these motifs become phosphorylated by Src family protein tyrosine kinases LCK and FYN, resulting in the activation of downstream signaling pathways. In addition to this role of signal transduction in T-cell activation, CD3G plays an essential role in the dynamic regulation of TCR expression at the cell surface. Indeed, constitutive TCR cycling is dependent on the di-leucine-based (diL) receptor-sorting motif present in CD3G. Part of the TCR-CD3 complex present on T-lymphocyte cell surface that plays an essential role in adaptive immune response.

Drugs by highest clinical status
Phase 2: Ertumaxomab
Phase 1/2: MGD007 (modulator)
Phase 1: MEDI-565 (modulator); MT-110; Autologous T-cell therapy
